# Valrubicin

Organism: Homo sapiens
Source: DSigDB
Evidence: PubChem bioassay activity

Targets (12):
- NFE2L2 (NFE2 like bZIP transcription factor 2): Potency 9.2 uM
- NR3C1 (nuclear receptor subfamily 3 group C member 1): Potency 7.5624 uM; Ratio Potency (uM) 8.16571 uM
- MITF (melanocyte inducing transcription factor)
- AR (androgen receptor): AR Potency (uM) 3.34915 uM; Ratio Potency (uM) 4.95824 uM; Ratio Potency (uM) 6.74001 uM; Potency 8.4852 uM
- PRMT1 (protein arginine methyltransferase 1)
- WRN (WRN RecQ like helicase): Potency 7.9433 uM
- NCOA3 (nuclear receptor coactivator 3): IC50 0.44267 uM
- IDH1 (isocitrate dehydrogenase (NADP(+)) 1): Potency 23.1093 uM
- SENP1 (SUMO specific peptidase 1)
- SENP8 (SUMO peptidase family member, NEDD8 specific)
- TDP1 (tyrosyl-DNA phosphodiesterase 1): Potency 1.3336 uM; Potency 1.4963 uM; Potency 1.1582 uM; Potency 2.0596 uM
- CHRM5 (cholinergic receptor muscarinic 5)
